# ZNF506 (zinc finger protein 506)

Organism: Homo sapiens
Source: ChEA3 tissue library, adipose
Content: genes co-expressed with the factor in samples of this tissue

Co-expressed genes (300):
KCNMB1 SFI1 ZBTB8B ZNF652 GDPGP1 PPIAL4G ZBTB20 SAG ZNF268 SLC15A1 TRIM72 PARD6B ZNF333 ZNF70 RIC3 RP11-38O23.4 RP11-217O12.1 MYO15A MIR9-1HG CCR4 ZNF546 EFCAB11 RAD54L2 PGBD4 KCNJ15
GPR157 TNFRSF13C STK31 ZSWIM1 ZNF527 CNNM2 KAT7 HINFP MS4A10 ACVR2B PIAS2 INTS6 ALG14 ICA1L SYCP3 NPFFR1 NHLRC2 VRK3 MARVELD3 CEP43 CNR2 SYT12 RP11-354K4.1 CDH7 RBM41
SLC25A45 SPATA17 BTBD7P1 WDR31 BTBD9 PLEKHA3 FBXO48 AFMID PRKN ZNF66 CD47 DNMT3A CDKL1 PCDHB1 GPATCH2 PPIL6 CACNA1A RAD51C LRRC69 SHOX SCYL3 LRRC37A KCNJ3 PXMP4 STRIP2
ZNF100 MARVELD2 TIMM50 GPR85 LLNLF-187D8.1 RP11-44M6.3 SPECC1 CD3G RP4-569D19.5 SLX4IP DCLRE1C RIPPLY3 SLITRK5 LANCL3 FAM110D CELF5 SLC25A48 MMACHC C16orf54 PAK3 ZNF284 TRIM38 PPM1N PIGX RSRC1
ELAVL3 CTD-2062F14.2 ZNF26 ZNG1E MOGAT3 GBP1P1 PCSK6 AC091493.1 CYCSP35 DPP6 RPGRIP1 SLC60A2P1 ERCC4 BCDIN3D RNASEH2B RP11-43P5.1 FAM76A PCDHB9 B3GAT2 FGF8 ZNF578 PDZD7 EFR3B SPATA4 MIA2
ZNF280B CFAP157 MTHFD2P1 KIN SLC26A4 GPR35 CNKSR2 EMX2 UBTFL9 CDC42SE1 FGF18 RPS2P45 PRRT2 HACE1 CPNE5 ZNF836 GJD2 DNASE1 SLC30A7 RP11-628J14.1 KIAA1210 CEBPZOS RP11-93O17.2 CELF4 RPS3AP46
PCNX2 SUZ12P1 SDC3 EFNA5 TIAL1 ATP1B2 RP11-473P24.2 TTC39C SAMD12 HMGN1P14 U2AF1L4 MYO3B GEMIN6 AC000367.1 MS4A2 SCIN PCDH17 HDAC9 NUDT6 GRM3 SHISA2 RP11-113I24.1 METTL2A ADNP IBA57
HNF1B MPZL3 HEPACAM FAM234B WNT3 RAD52 NAALADL2 ADRB1 RP11-334E6.2 KCNMB4 TOX4 LRRC4C GRIN2A NCALD SULT1A1 RBM23 SCUBE1 ACSF3 SRCIN1 PATJ CEP41 GCM1 MIR1915HG PDE11A XKR4
PDGFA ZNF570 RP11-350G24.2 MMS22L SRGAP2B ZNF414 SENP2 MYOG KLLN RBM22P2 RP11-15G8.1 RP11-480O10.2 ASB15 TNRC6B SERAC1 MYO9A ZNF483 NOX4 RP11-229P13.2 DCUN1D3 RP5-994D16.11 SLC41A2 FANCD2 OTUD7B SHROOM1
RND2 MYH7B PRRG3 CCNB3P1 CCNI2 RGS9 ARHGAP44 ZNF286B VDAC1P8 AC012454.4 ANKS1B PIGR MIMS1 ANK3 ATXN7 GINS4 ZNF688 CA14 MAFF BEND2 SKIDA1 HAUS5 TBC1D7 COA6 GRIN2B
PHIP CD226 TBR1 SUCLG2P4 WDR36 KXD1 ETFBKMT SLC18A1 CPEB1 DPF3 GCNT3 RBFOX3 RP1-34L19.1 TTC7B ZNF891 CYP1A2 FOXP2 CTD-2369P2.10 SYT14 CTSLP2 SRSF6 TPH1 LCLAT1 RP1-296G17.3 NMD3
TMEM144 ADD2 STAG2 HLA-DQA1 ZNF426 PTGIR HAUS3 RP11-44F14.1 TMEM266 RPS6KA5 ADH6 AC073055.2 ZNF568 TTLL5 MEMO1 TRIM59 OCLN CDKL5 RPS6KA6 AICDA RSKR ZBTB8A MIXL1 KCTD9P1 CFAP107
